Therapeutic Target Database, successful target

Drugs by highest clinical status
Approved: Aldesleukin (modulator); Daclizumab (modulator)
Phase 3: AIR-insulin (modulator)
Phase 2/3: TG-4010 (modulator)
Phase 2: Carboxyamidotriazole orotate (inhibitor); Leuvectin (modulator); Human interleukin-2 (modulator); L19-IL-2 fusion protein; Thymoctonan (modulator); APN-301 (modulator); IL-2/CD40L-expressing leukemia vaccine; BNZ-1
Phase 1/2: IL-2/gene-modified lymphocytes (modulator); Medusa IL-2 (modulator); IL-2 XL (modulator)
Phase 1: VCL-1M01 (modulator); SAR444245; ASP9801
Discontinued in Phase 3: Nuleusin (agonist); PMI-001 (inhibitor)
Discontinued in Phase 2: BIWB-1; VLTS-587 (modulator)
Discontinued in Phase 1: TG-1024 (modulator); Roquinimex (modulator)
Preclinical: VPM-4-001
Investigative: SP4160 (inhibitor); interleukin-2, Roussel Uclaf (modulator); TG-2001 (modulator); SP2456 (inhibitor); IL-2 antibody (anti-tumor) (modulator); TG-1031 (modulator)

Function: Produced by T-cells in response to antigenic or mitogenic stimulation, this protein is required for T-cell proliferation and other activities crucial to regulation of the immune response. Can stimulate B-cells, monocytes, lymphokine-activated killer cells, natural killer cells, and glioma cells.
Class: Cytokine: interleukin
Synonyms: TCGF; T-cell growth factor; IL-2; Aldesleukin
Gene: IL2
Target: Interleukin-2 (IL2)
